Organism: Homo sapiens
Source: Harmonizome dataset GeneRIF Biological Term Annotations
Set type: biological term
Association: gene-biological term associations from literature-supported statements describing functions of genes
Measurement: association by literature curation

Genes (7):
- RPS6KA4 (ribosomal protein S6 kinase A4)
- CREB1 (cAMP responsive element binding protein 1)
- CSNK2A1 (casein kinase 2 alpha 1)
- TP53 (tumor protein p53)
- EIF2AK2 (eukaryotic translation initiation factor 2 alpha kinase 2)
- RPS6KA5 (ribosomal protein S6 kinase A5)
- TFF1 (trefoil factor 1)

Gene list: msk2
